CCRF-CEM
Homo sapiens, Harmonizome dataset GDSC Cell Line Gene Expression Profiles

Set type: cell line
Association: gene-cell line associations by differential expression of gene across cell lines
Measurement: gene expression by microarray

High expression (310):
SH2D1A, RAP1GDS1, ORC1, PTPN2, NKX2-5, RHOH, PLK4, CD47, CD1C, NCAPD3, LMNB1, DNAJB1, HSPH1, PTGDR, SACM1L, DNAJC9, PLCH1, TRAT1, TFDP2, ITK, DIDO1, ALDH1A2, CCR4, EPHB6, VPS13C,
PLCL1, PRKCQ, CD3D, OSTF1, GDF10, HHEX, DHX15, TSPAN7, SARDH, TOX, CDKN2D, KRT2, NGLY1, IL2RG, KIF15, HSPA1B, HSPA6, KIR3DL2, NCAPG, ZBTB14, SLIT1, SAP30, SPPL2B, HSPA14, MSH5,
CD1A, CTNNBL1, CRY1, CD1E, MKI67, KIR2DL3, COPS4, CHI3L2, PLCG1, R3HDM1, CCNA2, MTF2, SMC2, NDST3, USPL1, CD69, POLG, TTK, TAF15, RHOG, NEIL3, STAG2, ITM2A, SEPTIN6, XIST,
ING2, ARHGEF7, FANCI, HADH, KIR2DS2, CD8A, LIG4, DNTT, ZNF137P, RORB, MRPL18, CD1B, NINJ2, KRT1, KIR3DL1, GNA15, CD3G, RRM2, KIR2DS5, STAM, H2AZ2, SEMA4D, CD28, KIFC1, GRAP2,
GOLGA1, ZNF22, CCNB2, ELOVL4, RBMX2, CCR9, LCT, KIR3DL3, STAT5B, DDX46, CCDC15, NT5M, SMPD3, GRK3, HIRIP3, RAG1, GIMAP6, RCBTB2, CD38, PTGDR2, CD1D, SLC6A7, PARP8, THOC1, NR2C2,
OGN, NFATC3, ZNF710, NAA16, IKZF2, NDC80, GIT2, PBX2, EXOSC9, CEP63, ADA, KDM3A, LAIR1, GIMAP5, USP20, XRCC1, TTF1, DGKE, KCNA3, ZNF443, SRSF11, UBASH3A, SPRY1, CHD1, ARPP21,
CTCF, HSPA1L, FAM117A, ANKZF1, MAPRE2, ZNF423, LCK, SNRK, NUP50, BNIP3L, SATB1, CCR8, ITGA4, LPAR6, E2F8, CD6, C9, CD2, H3C2, ZNF230, H3C7, BTAF1, TCF7, TAL1, CEP152,
TYMS, MED28, LZTFL1, H2BC10, GNRH2, CHORDC1, BUB1B, EVL, C1D, ASF1A, ZNF273, CYP4F2, CHIT1, AIF1, SIT1, GMFG, CENPC, STIM1, CDHR1, NSD2, BUB1, MSL2, ZNF266, PVRIG, GZMM,
ZNF93, ORC2, SF3A1, LEF1, GNAQ, GSTCD, RAD54L, GPR171, PRKACB, NKTR, POLQ, PIKFYVE, NUCB2, GTSE1, STAU2, KCNA4, FAM111A, CD5, HMHB1, DNA2, ACAP1, CHST2, CD3E, YPEL1, GZMA,
EGLN1, CELA3B, TCP1, ARHGAP19, FBXO5, CTSW, DTX2P1-UPK3BP1-PMS2P11, DLEU2, CEPT1, DMC1, MARCHF5, HSPA1A, SLC6A5, YY1, IKZF1, RB1, PCM1, CD247, ZNF506, ZNF143, STAT5A, GCM1, PLA2G2F, CDK6, TIAL1,
HMGB2, NDC1, TBC1D31, LCP2, TOPBP1, OGT, PTPRC, TSHR, SMAP1, ATXN7, DIP, SOAT2, NUSAP1, FBXW4P1, QRICH1, H2AZ1, HTR6, CHAD, MYB, HSP90AA1, TNRC6B, RAB8B, CD7, SYNJ1, XPNPEP2,
DENND2D, VAMP1, CHEK1, DIAPH3, ARHGAP15, DLGAP5, TAF7, WDR76, TNFAIP8, CHST11, PPP1R16B, IKZF5, PYHIN1, CASP10, CASP8, DGKA, AQP8, SLA, PPP3R1, SMC1A, MAPK14, KIR2DL2, GINS1, WRN, SPTBN1,
ASPM, MYT1L, AFF2, DR1, TUB, SHQ1, WFDC8, RBM15, IL4, KIF11

Low expression (308):
MGAT4B, GRINA, HLCS, ZFHX3, BICRA, GFUS, SLC36A1, NHP2, PRKD1, AVIL, RTN2, DPP6, RHBDF1, YKT6, TBC1D12, SLC39A14, IL6ST, EIF4G1, ITGB5, TBK1, NOP16, SOX13, MYO10, ACY1, PLOD1,
POR, ZDHHC14, ZNF112, RCN3, PRKCZ, SYNGR2, LOC284244, VPS37C, UGDH, SLC52A2, GRN, PTN, ALDH3A2, RUSC2, TBC1D9, ADGRG6, CD63, RAB5B, OAT, MBNL2, MRPL41, MPDZ, CDC42BPB, GORASP1, NOL3,
BLVRB, SOX10, NSMF, BHLHE41, APBB2, PRCP, GPD1L, SPG21, GTF2IRD1, PLEKHG3, IQCE, PUS7, RIN2, SCAMP4, RERE, KCNMA1, EPC1, ASL, PLEKHA1, GOLIM4, SPATA20, LYN, TBC1D8, GAREM1, CYP2W1,
EBNA1BP2, HOMER3, CA5BP1, CDC42EP2, NABP2, CNTN6, BCAR3, MRPL12, CANX, SEPTIN11, TOMM34, KLF3, MYO1E, AFDN, B4GALT2, MECR, MAGI1, SLC75A1, ARVCF, MAPK12, GALNT11, EHHADH, LRP2, BMPR2, LAMA4,
CST1, TRIO, MLPH, ADCY9, SLC25A13, TRIB1, TACC2, SEPTIN10, ADGRL2, PLPPR2, HABP4, CDYL, CLCF1, THRB, HRAS, TFAP4, PDLIM3, PLK2, CEBPD, ERI3, ENTPD5, MEGF8, JAG2, MYO1C, ZFPL1,
NAGK, DNAJC6, OSBPL10, HLF, DOCK5, APLP2, ICMT, PDPN, CAMSAP2, NR2F6, EVI5, AMDHD2, STX7, NDUFB7, SQSTM1, SPR, SMUG1, MSTN, TMED9, NDST1, FBN2, LINC00312, CBR1, PRKAG2, ATG7,
PDLIM7, CCT6B, MGST3, FXN, KCNAB1, NCLN, ASAP2, ERBB2, FIS1, HDDC2, ZFHX2, RPS6KC1, ARHGAP24, POP1, SIL1, FGF2, CCL2, DPYSL4, SLC26A1, RAC1, TSPAN6, BMP2, GGA2, MAGEB2, UGT2B15,
ALDOC, HSD17B4, DENND5A, SCO2, PHB1, ARHGEF12, ACTR3B, PLD3, ETNK2, BCL7C, LEPROT, EIF6, PPP1R13L, CRK, DOCK6, DHX32, FAM86C1P, HCG4, WFDC2, PI4K2A, ABCB9, PSPH, SPIB, CNGB3, AVPI1,
COQ4, ATP6V0D1, PRDX4, UBE2Z, HSP90B1, MRPL40, PSEN2, RECQL4, MIPEP, PSMB5, SDC1, OR2B2, CDH10, CYB5R1, GUCY1B2, HS1BP3, NME3, TIMP4, PTRH2, EHD4, SORBS1, MYO1D, ME1, TLN2, BMAL1,
THAP9, KRT18, TEAD4, TCHH, RNF10, VAPB, TNFSF9, ARHGEF17, BCL7B, SMAD3, ELAVL2, MRPS18A, PC, GAD1, CRMP1, ADCY6, EGLN3, CADM4, GPR37, SLC12A8, NINJ1, GOLM1, CREB5, CTNS, PPIB,
POLR1G, SPRY4, ZFP37, MAOA, HEXA, P3H4, PLEC, VCL, GALE, APP, TRIM45, FARP1, IL37, CARD14, ZBTB48, PANX1, UST, ITGB8, OLFML2A, PTK2, CD9, PDZD2, NUBPL, REEP5, EIF3B,
TRAK1, PGM3, LMO4, NPTN, GATM, AVEN, TMPRSS15, NAB2, RANBP17, TXNDC5, HIGD2A, DAPK3, PACSIN3, SERPINA6, ASAH1, PADI4, KRT81, IL11, PPIC, ACADS, STUB1, PICK1, PATJ, UGT2B4, PMPCA,
DRAM1, DAD1, PARVA, TKFC, BNC2, GRM7, CA12, CD151
